# late endosome to lysosome transport

Organism: Caenorhabditis elegans
Source: Gene Ontology annotations
Aspect: biological process
Evidence codes: IBA biological aspect of ancestor

The directed movement of substances from late endosome to lysosome.

Genes annotated directly (2):
- arl-8 (ADP-ribosylation factor-like protein 8B): involved in, IBA
- snpn-1 (SNAPIN protein homolog): involved in, IBA

Identifier: GO:1902774
Parent terms: is a lysosomal transport
